opisthorchiasis
Rattus norvegicus, Alliance of Genome Resources disease annotations

A parasitic helminthiasis infectious disease that involves parasitic infection of the liver, pancreas and gall bladder by Opisthorchis viverrini or Opisthorchis felineus. The symptoms include dyspepsia, abdominal pain, diarrhea, constipation, hepatomegaly, cholangitis, cholecystitis, and cholangiocarcinoma.

Identifier: DOID:13768
Synonyms: infection by Opisthorchis; opisthorchiases
Parent terms: is a gallbladder disease; is a pancreas disease; is a liver disease; is a fasciolopsiasis
Evidence codes: IEA electronic annotation

Associated genes (2):
- Actr3 (actin related protein 3): implicated via orthology, IEA based on ACTR3 (Hsa)
- Mir192 (microRNA 192): marker via orthology, IEA based on MIR192 (Hsa)
